Organism: Homo sapiens
Source: GenCC gene-disease validity submissions

Genes (1):
- TGFB2 (transforming growth factor beta 2): strong (autosomal dominant, Ambry Genetics); strong (autosomal dominant, Genomics England PanelApp); strong (autosomal dominant, Labcorp Genetics (formerly Invitae)) PMID:22772368 PMID:22772371; strong (autosomal dominant, PanelApp Australia); 1 more

Disease: Loeys-Dietz syndrome 4
Identifier: MONDO:0013897
